Organism: Homo sapiens
Source: ChEA3 tissue library, innate immunity
Content: genes co-expressed with the factor in samples of this tissue

Co-expressed genes (300):
PARP10 TTC39A SMIM5 CLIC3 LIME1 SCT LILRA4 DRD4 MAPKAPK2 AC008984.6 SLC25A47P1 CARD11 TRAF4 MMP23B TMIGD2 SMPD3 ERN1 SLA2 NLRP7 ERLN CNP ZFAT IL3RA AZIN2 RNF31
IFI35 ARMC5 WNT10A RPS6KA4 PACSIN1 PLD4 ARHGAP27 HRNR AMN PTCRA UNC93B1 ITM2C NEK8 KPTN KCNG2 DHX58 TRIM22 NAPA PHF11 ISG20 CIB2 GZMB MZB1 IRF8 MX2
MARCHF9 BAG1 RBCK1 SELENOS RUBCN ST3GAL4 SHFL ANO7L1 ZNF385C AC006978.6 SLC25A28 OR3A3 PML GMPPB SLC12A3 ATP10A SPIB TRADD GRAMD1B RASD1 CGAS KCNA5 MMP23A NOTCH4 SEC61B
SIDT1 USP18 NIBAN3 CARMIL2 REC8 PLAC8 PI4K2B PLVAP SCAMP5 SP110 RUNX2 HERC6 ABHD15 ARID5A HESX1 SAP30BP MX1 CDHR5 N4BP2L1 HERC5 PARP12 KRT8P5 TRIM5 EPHA2 CCDC50
TXNDC5 ANKRD53 CBX4 GUCY2D HERPUD1 IFI44 ASIP P2RX2 FAM43A DUSP5 STAT2 CTNNBL1 GTPBP1 MCOLN2 SPMIP4 ZP1 EPSTI1 LDC1P RTP4 TRIM26 DERL3 NOD1 XAF1 CDK9 NR5A1
DYNLT1 ZBTB42 RTCB CCDC183 RRBP1 ETS1 FHIP1A LRRC26 OAS1 NCOA7 RP11-574K11.31 STX5 PDGFRL LRCOL1 TENT4A CDC14A BSPRY ABCA7 SLC7A5 RDH14 GSDMD CMPK2 ERO1B KCNK17 ISG15
XBP1 OASL TMEM268 HAPLN3 CMTR1 HLA-F CYRIA TAP1 ZNRF2 ACOX3 FBXO6 APOL2 H3-3B PTGIR SP100 NEURL3 RELA NMI CPLX1 TDRD7 SOCS1 ARL5C IGHJ2P FPGS OAS2
GPR132 RNF122 MOV10 RUBCNL RABGAP1L TTC24 SLC37A1 CCDC9 YJU2 BATF2 IL15RA TP53I13 APOL1 RP11-356M20.1 SLAMF7 PLXNA4 NADK TRIM25 TRBV1 CASP10 DDX60 MASTL HES4 ETV7 PLEKHD1
VIPR2 TRIM14 TEP1 SERPINF1 AKT2 TRIP10 RIGI CDC42EP2 IFIH1 TSPAN33 FXYD2 PLSCR1 STIMATE-MUSTN1 DUSP22 RP11-726G1.1 SLC15A4 SLC38A5 RP1-302G2.5 IGHD3-16 IRF4 ELL PPM1J PPP3CC KLHL33 TICAM1
BCL2L13 IGHD3-10 NECTIN2 TLR7 UBE2L6 LAMP5 RP11-203M5.6 CRYM STAT4 IFIT3 RNF19B IL15 ADA PNPT1 SHD STAT5A MED26 RIPK1 RHEX CYLD FCHSD2 SERPINB9 GTF2B RHCG TNFSF9
IL27 BST2 C17orf67 ABTB2 RSAD2 SELL FFAR3 NT5C3A CDYL SEPTIN1 UGCG ATG4D RMC1 OFD1 IGHJ1P RP11-100G15.10 ZNF277 ATP7B NHLRC4 CBFA2T3 IFIT5 MYCL TMPRSS13 RP11-274B21.3 HELZ2
RBM22 CFLAR NDUFA9 IL18R1 GALNT3 KCTD19 TSPAN1 ITIH4 GUCY1A1 ATP13A1 SERPINB1 CLEC4C AANAT LAP3 MAP2K6 CUX2 RP11-330H6.5 OGFR PTPN2 BCL2A1 PHEX RNF144B DNAAF1 LYSMD2 ZNF394

Transcription factor: IRF7 (interferon regulatory factor 7)
